# pyrimidine deoxyribonucleotides de novo biosynthesis I

Organism: Saccharomyces cerevisiae
Source: YeastCyc, ConsensusPathDB

Genes (10):
CDC21, CDC8, DUT1, RNR1, RNR2, RNR4, TRX1, TRX2, TRX3, YNK1
